Respiratory syncytial virus bronchiolitis
Homo sapiens, DisGeNET, all sources

UMLS: C0276340
Class: Disease or Syndrome

Score below 0.1, mostly text-mined (17):
IL10, CD14, CXCL8, CELP, IFNA1, IFNA13, IL4, IL4R, IL9, CCL5, SMPD1, TLR4, TNF, VDR, IL19, IL20, IL23A
